# L-asparagine, sodium:proton antiporter activity

Organism: Bos taurus
Source: Gene Ontology annotations
Aspect: molecular function
Evidence codes: ISS sequence or structural similarity

Enables the transfer of a solute or solutes from one side of a membrane to the other according to the reaction: H+(in) + L-asparagine(out) + Na+(out) = H+(out) + L-asparagine(in) + Na+(in).

Genes annotated directly (1):
- SLC38A5 (solute carrier family 38 member 5): enables, ISS

Identifier: GO:0140831
Parent terms: is a L-asparagine transmembrane transporter activity; is a sodium:proton antiporter activity; is a amino acid:monoatomic cation antiporter activity
